GO term: stalled ribosome sensor activity
Species: Macaca mulatta
Database: Gene Ontology annotations
Description: A molecule that recognizes stalled ribosomes and initiates a signaling response.
Identifier: GO:0170011
Parent terms: is a molecular sensor activity
Aspect: molecular function
Evidence codes: IBA biological aspect of ancestor; IEA electronic annotation

Genes annotated directly (2):
- GCN1 (GCN1 activator of EIF2AK4): enables, IEA
- PELO (pelota mRNA surveillance and ribosome rescue factor): enables, IBA; IEA
